hsa-miR-589
Homo sapiens, Harmonizome dataset TargetScan Predicted Conserved microRNA Targets

microRNA 589. microRNAs (miRNAs) are short (20-24 nt) non-coding RNAs that are involved in post-transcriptional regulation of gene expression in multicellular organisms by affecting both the stability and translation of mRNAs. miRNAs are transcribed by RNA polymerase II as part of capped and polyadenylated primary transcripts (pri-miRNAs) that can be either protein-coding or non-coding. The primary transcript is cleaved by the Drosha ribonuclease III enzyme to produce an approximately 70-nt stem-loop precursor miRNA (pre-miRNA), which is further cleaved by the cytoplasmic Dicer ribonuclease to generate the mature miRNA and antisense miRNA star (miRNA*) products. The mature miRNA is incorporated into a RNA-induced silencing complex (RISC), which recognizes target mRNAs through imperfect base pairing with the miRNA and most commonly results in translational inhibition or destabilization of the target mRNA. The RefSeq represents the predicted microRNA stem-loop. [provided by RefSeq, Sep 2009] (NCBI Entrez Gene Database, 693174)

Link: http://www.targetscan.org/cgi-bin/targetscan/vert_70/targetscan.cgi?mirg=hsa-miR-589
Set type: microRNA
Association: target gene-microRNA associations predicted using conserved miRNA seed sequences
Measurement: association by computational motif search

Genes (221):
PRC1, MAT2A, SLA2, SLC25A14, VPS13D, METTL21A, MICU1, MAP3K8, NFATC3, IRAG2, BMPR1A, ZFYVE1, LONP2, TTC31, PSMD9, NT5DC1, HDAC5, PADI3, RFXAP, PSMG3, FCSK, VAPB, NPTN, TAPBP, CNTFR,
LRRC8E, RCSD1, CD180, MYT1, TMEM74, TRMT9B, TNR, RD3, PAFAH1B2, IGF2R, IFI35, PHOX2B, KCTD10, PHC3, WDR31, MECR, GPRASP2, DUSP7, ARMCX5-GPRASP2, RGS6, PKN2, TMEM101, ETF1, CYTH1, STPG1,
CSRNP2, ETV5, RBM12B, RAD1, TLCD2, TRIOBP, CELF2, ATP8B2, RBM25, STK10, PLEKHG5, SSTR1, CBX5, POLR3H, XDH, KLHL29, BCL2L2, TTPAL, METTL9, FAM131C, SIN3A, EPCIP, TNRC6A, ZNRF1, SSR3,
ADGRL2, PRICKLE2, GAPVD1, BAZ2B, CNNM4, SLC30A6, MAP3K14, AIFM2, CAPRIN1, AKAP6, ABL2, SAMD4B, ROBO1, SKP1, FAM222B, SLITRK2, PRKAB2, SEH1L, KAT7, SLF2, PRR14L, CAMK2A, KCNQ4, EFNB2, PIP4K2B,
ADARB1, NEFM, GOSR1, DLL1, NPR3, UNC5D, ZNF697, KDM6B, ALX4, ZNRF3, DCHS1, SVOP, NACC1, STRA13, BCL6B, CASZ1, ZEB1, TTL, NOS1, SUPT16H, TMEM237, HNRNPD, DCAF12, SMAD4, DIP2B,
KCNK5, IRAK1, ZNF704, LFNG, MPPE1, NICN1, RRP15, CD80, FAM43A, SRRM4, LCOR, TRAF6, FBXW2, SMYD5, PEG10, BCL11A, TLN2, HNRNPUL2, ITGAV, CUX1, CTDSPL2, RIMS2, TADA2B, TOMM34, CEP170B,
DGKG, CALHM5, SNPH, TAF9B, THAP3, PALD1, KCNIP3, PPP1R11, ARFGEF3, KPNA6, SEMA3G, TET3, UHRF1, ATP13A3, QKI, SDK1, HIF1AN, TSPAN11, NOVA1, PLEKHH2, MYO6, POU2F1, SLITRK4, CD276, CSF1R,
TMEM120B, APPL1, KBTBD3, SLITRK3, ATG7, DCTN5, ARL8A, SHISA9, DLGAP2, C1orf21, NFAT5, VAT1, SEC23IP, GGA2, KCTD15, SHC3, PFKFB2, TOR1AIP2, SLC38A1, LIN28A, RNF4, GPR180, ZNF592, SOX5, RIPOR2,
C1GALT1, EDNRB, MED13, PTPN11, WASF3, BTG2, SCN3B, NXPH3, DNAL1, BEND4, TRDMT1, MLEC, CNOT6L, C17orf75, MYO5A, MMP16, EIF5A2, GRSF1, WASF2, TLCD5, SEPTIN3
